Organism: Dictyostelium discoideum
Source: Gene Ontology annotations
Aspect: biological process
Evidence codes: IBA biological aspect of ancestor; IEA electronic annotation; ISS sequence or structural similarity

Genes annotated directly (2):
- DDB_G0274777 (DEAD/DEAH box helicase domain-containing protein): acts upstream of or within, ISS
- DDB_G0278367 (hypothetical protein): involved in, IEA; IBA

Genes annotated directly: involved in, IEA (5):
polA3, gins4, DDB_G0282679, polA, DDB_G0285853

Genes annotated directly: involved in, IBA (10):
rfc2 DDB_G0272740 wdr18 DDB_G0270664 rfc5 DDB_G0272158 polD1 DDB_G0267904 rfc4 rfc3

Further genes annotated to more specific terms (41):
- DDB_G0284275 (hypothetical protein)
- mcm4 (MCM family protein)
- mcm2 (MCM family protein)
- orcB (origin recognition complex subunit 2)
- orcA (origin recognition complex subunit 1)
- mcm5 (MCM family protein)
- rnaseh2a (RNase H2 subunit A)
- DDB_G0274965 (CHR group protein)
- DDB_G0273611 (hypothetical protein)
- mcm3 (MCM family protein)
- orcD (origin recognition complex subunit 4)
- lig3 (BRCT domain-containing protein)
- orcF (origin recognition complex subunit 6)
- lig1 (DNA ligase I)
- DG1080 (CHR group protein)
- polD2 (DNA polymerase delta subunit 2)
- DDB_G0287103 (timeless family protein)
- gins3 (GINS complex subunit 3)
- cut5 (BRCT domain-containing protein)
- gins1 (GINS complex subunit 1)
- DDB_G0276867 (proliferating cell nuclear antigen family protein)
- DDB_G0277705 (hypothetical protein)
- cdc45 (cell division cycle protein 45)
- polA1 (DNA polymerase alpha catalytic subunit)
- DDB_G0283189 (hypothetical protein)
- DDB_G0284731 (hypothetical protein)
- polA2 (DNA polymerase alpha subunit B)
- orcC (origin recognition complex subunit 3)
- pcna (proliferating cell nuclear antigen)
- DDB_G0294609 (hypothetical protein)
- DDB_G0293622 (hypothetical protein)
- mcm6 (MCM family protein)
- rfc1
- DDB_G0275983 (hypothetical protein)
- mcm7 (MCM family protein)
- DDB_G0273139 (hypothetical protein)
- DDB_G0291872 (PARP-type zinc finger-containing protein)
- DDB_G0288209 (T7-like mitochondrial DNA helicase)
- orcE (origin recognition complex subunit 5)
- DDB_G0285805 (hypothetical protein)
- ybl1 (DNA polymerase epsilon p17 subunit 3)

GO term: DNA-templated DNA replication
A DNA replication process that uses parental DNA as a template for the DNA-dependent DNA polymerases that synthesize the new strands.
Identifier: GO:0006261
Synonyms: DNA-dependent DNA replication
Parent terms: is a DNA replication
Child terms with annotated genes: mitochondrial DNA replication (1); DNA replication, synthesis of primer (3); DNA replication initiation (20); DNA strand elongation involved in DNA replication (19); cell cycle DNA replication (12); DNA-templated DNA replication maintenance of fidelity (12)
